GO term: L-DOPA binding
Species: Macaca mulatta
Database: Gene Ontology annotations
Description: Binding to L-DOPA, the modified amino acid (2S)-2-amino-3-(3,4-dihydroxyphenyl)propanoic acid.
Identifier: GO:0072544
Parent terms: is a amino acid binding; is a carboxylic acid binding; is a modified amino acid binding
Aspect: molecular function
Evidence codes: IBA biological aspect of ancestor; IEA electronic annotation

Genes annotated directly (1):
- GPR143 (G protein-coupled receptor 143): enables, IEA; IBA
